Organism: Homo sapiens
Source: ChEA3 tissue library, upper GI
Content: genes co-expressed with the factor in samples of this tissue

Co-expressed genes (300):
EGR1, FOS, KLF4, JUN, PPP1R15A, IRF1, DUSP1, IER2, HSPA1B, NFKBIZ, NR4A1, JUNB, HSPA1A, GADD45B, SRSF7, ATF3, PYDC1, DNAJA1, SERTAD1, HSPE1, TSPYL2, INTS6, ZFP36, CD248, ISLR,
FCGR3B, TNFAIP6, RP11-422P24.9, JUND, RNF5P1, HERPUD1, SNAI1, HNRNPCP4, TOB1, C11orf96, FIBIN, MTCYBP16, C12orf71, SOCS3, RP11-112N19.2, RPL31P47, NDUFB8P2, DNAJB4, MCEMP1, KLF2, PRX, IL17B, SPON2, RP1-81D8.4, RP11-166O4.4,
FCGR1BP, CBX4, CREB3L1, TULP2, MYLIP, IL17RD, SIK1, PLAGL1, COL24A1, MVB12A, RGS16, CAPN6, CALN1, RP11-160C18.5, RP11-572P18.2, RP11-775L16.1, SPAM1, IFRD1, RP11-757C15.4, RP11-331F4.1, BOLA2P3, ZFHX4, ENPP7P10, AC013399.3, CCL15-CCL14,
FGF16, METTL6, MED6P1, TMEM213, CCNP, LOXL1, ATP1B2, RP11-220H4.2, MTND1P5, MTCO1P40, TRIM50, GAS1, RP11-795H16.2, FMOD, PPIAP2, PHF21A, KRT18P52, FXYD6, VN1R34P, KRT8P51, BTG1, IER5, ITM2A, SIRAL2, CNGA3,
ADAMTS1, AKAP17BP, TENT5A, HYPK, SLIT2, TBC1D3E, RP11-58H15.3, MT1XP1, IL20, COL1A1, AC010240.2, CT476828.20, ADAM30, CYP27C1, AP000866.1, RPL7P4, OMG, CXCL12, ZFAND2A, AC074121.4, MRPL42P2, AKR7L, ZNF100, MARK2P6, CTD-2552B11.3,
ARL6IP1P1, ORC6, CASTOR1, NFKBIA, CH17-140K24.8, RETN, NRIP3, RP11-763B22.11, CTSK, EFNA5, UPK3A, MTND5P32, RP11-398A8.2, CHD1, ZFP36L2, EIF1P4, RPUSD2, NOL8, THSD7A, DEFB4A, PSTK, FRMD8P1, RP11-120K18.3, NXF1, RPS12,
DNAJC25-GNG10, TCEAL9, RP11-712B9.5, CCL4, PI4KAP1, CKAP2P1, IGDCC3, RP11-138H8.4, RP11-440D17.2, DUX4L18, KCNN3, AC073465.2, DUX4L47, MTND1P32, MTND5P16, NAA38, RP11-577N1.2, DDIT3, ZYXP1, AC002984.2, EIF1, RP13-228J13.8, SLC6A13, FCGRT, MTND6P6,
TTLL8, RP11-489M13.1, RUNX3, DNM1P31, KLRC2, UBB, PTN, CLEC11A, CENPC, TMEM220, PTGS2, CD55, SNRPFP2, DNAJB1, MTND4P24, FTLP19, RP5-947P14.2, MSX2, AC240274.1, H2AB3, SPATA31A1, OR7E33P, AL513523.1, AL513523.2, RPL12P3,
SNRPGP13, AC002519.6, RP11-325M4.2, PDE4C, AC002069.6, GAL3ST4, HMGN1P30, GYG2P1, ATAD2B, ATP6V0E1, GFPT2, P4HA3, UGT2B15, OR10G9, PPP1R10, OOSP2, TEAD2, RP11-404E12.1, PGLYRP1, FTH1P3, CMB9-22P13.1, BANF2, CCL28, HSP90AA1, RP11-443I9.1,
AC010412.1, AC022405.1, SLITRK2, AC009237.6, ARHGAP36, HEPACAM, MTND1P23, EIF5A2, AC019178.3, TRAV6, PES1P2, MTND4P12, AC108039.3, NCALD, NDUFA5P3, IGKV1OR1-1, PRR20C, ALG9, ZNF527, ALG5, MTCO2P5, GDNF, VPREB3, RP5-1189B24.1, CDC42P5,
DEFB4B, AC096664.2, MBD3L4, OPRPN, SGCD, TUBBP11, TRA2B, IGLV4-3, RP11-408E1.1, TPM4P1, LOXL2, ABCG5, CLMN, MTCO1P21, RADIL, NANOGNBP1, DNTT, PIN1P1, APOOP4, MBD3L3, CAMP, RP5-1099C19.2, DENND2A, BCHE, OR8B7P,
DSEL, ITGA11, RP3-423B22.5, IFITM2, MRPL32P1, ZBTB8A, RP11-680E19.2, RP1-102E24.9, AC092578.1, RP11-221H10.2, KRTAP4-4, TCTN3, AF196972.3, POTEM, VTI1BP1, OR5G1P, IL11RA, ZIM2, PEG3, RP11-209M4.1, RP11-39H3.1, EMP3, ADAM20P3, RP11-195F19.5, IQGAP2

Transcription factor: FOSB (FosB proto-oncogene, AP-1 transcription factor subunit)
